Organism: Homo sapiens
Source: Gene Ontology annotations
Aspect: cellular component
Further genes annotated only to more specific terms: 651
Evidence codes: IEA electronic annotation

Genes annotated directly: located in, IEA (6):
TCHP, CFAP210, CFAP53, MNS1, ODF1, CFAP45

GO term: polymeric cytoskeletal fiber
A component of the cytoskeleton consisting of a homo or heteropolymeric fiber constructed from an indeterminate number of protein subunits.
Identifier: GO:0099513
Parent terms: is a supramolecular fiber; part of cytoskeleton
Child terms with annotated genes: outer dense fiber (7); microtubule (375); intermediate filament (165); actin filament (123)
